# NIG1 binding targets

Organism: Arabidopsis thaliana
Source: Plant Cistrome DAP-seq (O'Malley et al. 2016)
Assay: DAP-seq on native, methylated leaf genomic DNA
Peaks: 8905
Target rule: peak summit from 1,000 bp upstream to 200 bp downstream of the gene start

Genes with a peak near their start (2570):
3xHMG-box1, 5PTASE13, A/N-InvB, AAS, ABCA3, ABCB21, ABCF2, ABCG20, ABCG22, ABCG37, ABCG7, ABCI12, ABCI14, ABCI21, ABR1, ACA2, ACA7, ACBP6, ACHT1, ACL, ACR3, ACR7, ACR8, ACS, ADK1,
ADNT1, ADS1, ADS4, AFB3, AFP1, AGC1.5, AGD6, AGD9, AGF2, AGL21, AGL66, AGL8, AGL87, AGO1, AGP41, AGP6, AGT2, AHL22, AHP4, AIG2L, AK-HSDH II, AK-LYS1, AKR4C10, ALD1, ALL1,
ALMT1, ALMT6, ALPHA DOX2, ANAC026, AO1, AOX1A, AP1, APEM9, APG1, APG8A, APK2A, APL3, APRL7, AQI, ARA12, ARAD1, ARF10, ARF6, ARF8, ARFA1E, ARP4A, ASG4, ASML2, ASN1, ASP4,
ASPG1, ASY2, AT1G01300, AT1G01305, AT1G01400, AT1G01450, AT1G01471, AT1G01500, AT1G01630, AT1G02020, AT1G02030, AT1G02040, AT1G02060, AT1G02110, AT1G02270, AT1G02813, AT1G03020, AT1G03022, AT1G03250, AT1G03320, AT1G03440, AT1G03520, AT1G03830, AT1G04425, AT1G04500,
AT1G04501, AT1G04770, AT1G04778, AT1G04910, AT1G05510, AT1G05577, AT1G05650, AT1G05660, AT1G05675, AT1G05780, AT1G05790, AT1G05805, AT1G06135, AT1G06270, AT1G06340, AT1G06630, AT1G06645, AT1G06650, AT1G07030, AT1G07440, AT1G07480, AT1G07520, AT1G07870, AT1G08210, AT1G08315,
AT1G08440, AT1G08760, AT1G08890, AT1G09010, AT1G09026, AT1G09170, AT1G09280, AT1G09575, AT1G09650, AT1G10020, AT1G10140, AT1G10980, AT1G11040, AT1G11112, AT1G11125, AT1G11280, AT1G11360, AT1G11440, AT1G11730, AT1G11780, AT1G11800, AT1G11920, AT1G11930, AT1G11940, AT1G11950,
AT1G12000, AT1G12120, AT1G12130, AT1G12211, AT1G12450, AT1G12660, AT1G12938, AT1G13200, AT1G13380, AT1G13810, AT1G14040, AT1G14260, AT1G14820, AT1G14930, AT1G15002, AT1G15010, AT1G15060, AT1G15230, AT1G15240, AT1G15415, AT1G15450, AT1G15770, AT1G15800, AT1G15810, AT1G15825,
AT1G15830, AT1G15970, AT1G16025, AT1G16040, AT1G16260, AT1G16270, AT1G16320, AT1G16350, AT1G16500, AT1G16510, AT1G16905, AT1G17200, AT1G17350, AT1G17410, AT1G17600, AT1G17744, AT1G17790, AT1G18265, AT1G18430, AT1G18485, AT1G19000, AT1G19040, AT1G19115, AT1G19210, AT1G19310,
AT1G19370, AT1G19397, AT1G19690, AT1G20040, AT1G20310, AT1G20480, AT1G20520, AT1G20690, AT1G20795, AT1G21340, AT1G21420, AT1G21475, AT1G21530, AT1G21540, AT1G21550, AT1G21560, AT1G21695, AT1G21780, AT1G22100, AT1G22800, AT1G23140, AT1G23149, AT1G23150, AT1G23205, AT1G23220,
AT1G23300, AT1G23440, AT1G23500, AT1G23510, AT1G23580, AT1G23610, AT1G23660, AT1G23690, AT1G23940, AT1G24130, AT1G24265, AT1G24350, AT1G24530, AT1G24620, AT1G26180, AT1G26320, AT1G26380, AT1G26470, AT1G26761, AT1G26916, AT1G27060, AT1G27090, AT1G27350, AT1G27385, AT1G27435,
AT1G27550, AT1G27670, AT1G27750, AT1G28020, AT1G28030, AT1G28375, AT1G28570, AT1G28600, AT1G28630, AT1G28640, AT1G28650, AT1G28695, AT1G29090, AT1G29350, AT1G29355, AT1G29370, AT1G29380, AT1G29720, AT1G29740, AT1G29770, AT1G30050, AT1G30475, AT1G30730, AT1G31080, AT1G31270,
AT1G31335, AT1G31780, AT1G31790, AT1G31935, AT1G32010, AT1G32290, AT1G32910, AT1G33020, AT1G33470, AT1G33490, AT1G33840, AT1G33925, AT1G33930, AT1G33970, AT1G34160, AT1G34280, AT1G34770, AT1G35430, AT1G35550, AT1G36060, AT1G43630, AT1G44120, AT1G45230, AT1G45545, AT1G47497,
AT1G47530, AT1G47980, AT1G48070, AT1G48080, AT1G48170, AT1G48180, AT1G48315, AT1G48960, AT1G49015, AT1G49140, AT1G49150, AT1G49220, AT1G49230, AT1G49290, AT1G49520, AT1G50020, AT1G50510, AT1G50680, AT1G50690, AT1G50732, AT1G51000, AT1G51250, AT1G51380, AT1G51410, AT1G51670,
AT1G52100, AT1G52220, AT1G52343, AT1G52347, AT1G52350, AT1G52530, AT1G52565, AT1G52600, AT1G52630, AT1G52810, AT1G52825, AT1G52930, AT1G53100, AT1G53110, AT1G53163, AT1G53250, AT1G53410, AT1G53440, AT1G53815, AT1G54220, AT1G54230, AT1G54280, AT1G54575, AT1G54610, AT1G54650,
AT1G54870, AT1G55210, AT1G55340, AT1G55625, AT1G55630, AT1G55830, AT1G55915, AT1G55950, AT1G56020, AT1G56045, AT1G56080, AT1G56150, AT1G56320, AT1G56345, AT1G56350, AT1G56400, AT1G56500, AT1G57570, AT1G58420, AT1G59453, AT1G59950, AT1G59960, AT1G60110, AT1G60320, AT1G60505,
AT1G60770, AT1G61060, AT1G61090, AT1G61093, AT1G61360, AT1G61440, AT1G61450, AT1G61750, AT1G61970, AT1G62490, AT1G62500, AT1G62780, AT1G62950, AT1G63100, AT1G63410, AT1G63590, AT1G63600, AT1G63770, AT1G64065, AT1G64380, AT1G64450, AT1G64490, AT1G64500, AT1G64610, AT1G64620,
AT1G64628, AT1G65170, AT1G65220, AT1G65481, AT1G65483, AT1G65560, AT1G65820, AT1G66500, AT1G66820, AT1G66850, AT1G66930, AT1G67105, AT1G67148, AT1G67310, AT1G67360, AT1G67365, AT1G67410, AT1G67510, AT1G67540, AT1G67590, AT1G67700, AT1G67820, AT1G67850, AT1G67910, AT1G67920,
AT1G68140, AT1G68180, AT1G68280, AT1G68390, AT1G68400, AT1G68410, AT1G68420, AT1G68526, AT1G68570, AT1G68710, AT1G69460, AT1G69470, AT1G69572, AT1G69610, AT1G69760, AT1G69790, AT1G70100, AT1G70280, AT1G70985, AT1G71200, AT1G71210, AT1G71410, AT1G71420, AT1G71430, AT1G72130,
AT1G72410, AT1G72790, AT1G73440, AT1G73560, AT1G73570, AT1G73860, AT1G73890, AT1G73930, AT1G73950, AT1G73980, AT1G74060, AT1G74070, AT1G74330, AT1G74770, AT1G74780, AT1G75170, AT1G75388, AT1G75530, AT1G75570, AT1G75580, AT1G75590, AT1G75730, AT1G75740, AT1G76010, AT1G76210,
AT1G76360, AT1G76480, AT1G76580, AT1G76590, AT1G76600, AT1G76700, AT1G76770, AT1G76830, AT1G76840, AT1G76960, AT1G76980, AT1G77260, AT1G77270, AT1G77280, AT1G77640, AT1G77765, AT1G77800, AT1G77932, AT1G78030, AT1G78040, AT1G78172, AT1G78310, AT1G78400, AT1G78840, AT1G78910,
AT1G78990, AT1G79010, AT1G79470, AT1G79950, AT1G80430, AT1G80450, AT1G80500, AT1G80510, AT1G80610, AT1G80620, AT1G80630, AT1G80640, AT1G80700, AT1G80970, AT2G01023, AT2G01220, AT2G01370, AT2G01422, AT2G01740, AT2G01990, AT2G02060, AT2G02148, AT2G02640, AT2G03260, AT2G03270,
AT2G03280, AT2G03410, AT2G03660, AT2G03931, AT2G04300, AT2G04740, AT2G04840, AT2G04845, AT2G04850, AT2G05500, AT2G05753, AT2G05765, AT2G07000, AT2G07687, AT2G09970, AT2G09990, AT2G11010, AT2G12935, AT2G13350, AT2G14520, AT2G14690, AT2G14700, AT2G14870, AT2G14878, AT2G15000,
AT2G15345, AT2G15670, AT2G16594, AT2G16595, AT2G16630, AT2G16660, AT2G16790, AT2G16800, AT2G17442, AT2G17723, AT2G18110, AT2G18570, AT2G18740, AT2G18780, AT2G18860, AT2G19210, AT2G19540, AT2G19850, AT2G19970, AT2G20480, AT2G20790, AT2G20920, AT2G20921, AT2G21220, AT2G21385,
AT2G21720, AT2G21990, AT2G22320, AT2G22345, AT2G22590, AT2G23020, AT2G23067, AT2G23171, AT2G23321, AT2G23360, AT2G23910, AT2G24205, AT2G24440, AT2G24510, AT2G24700, AT2G25130, AT2G25312, AT2G25730, AT2G25740, AT2G26135, AT2G26340, AT2G26470, AT2G26490, AT2G26840, AT2G26920,
AT2G27680, AT2G27980, AT2G28085, AT2G28090, AT2G28540, AT2G28660, AT2G28680, AT2G28710, AT2G29260, AT2G29263, AT2G29290, AT2G29620, AT2G29654, AT2G29780, AT2G29830, AT2G30230, AT2G30310, AT2G30430, AT2G30630, AT2G31010, AT2G31100, AT2G31215, AT2G31345, AT2G31810, AT2G31990,
AT2G32170, AT2G32220, AT2G32710, AT2G32760, AT2G32850, AT2G32885, AT2G33180, AT2G33205, AT2G33280, AT2G33350, AT2G33690, AT2G33847, AT2G34280, AT2G34330, AT2G34355, AT2G34990, AT2G35070, AT2G35450, AT2G35460, AT2G35733, AT2G35738, AT2G35765, AT2G35945, AT2G36210, AT2G36290,
AT2G36295, AT2G36355, AT2G36370, AT2G36485, AT2G36650, AT2G36690, AT2G37030, AT2G37035, AT2G37150, AT2G37160, AT2G37310, AT2G37320, AT2G37435, AT2G37650, AT2G37730, AT2G37780, AT2G37900, AT2G38152, AT2G38240, AT2G38350, AT2G38365, AT2G38390, AT2G38510, AT2G38646, AT2G38820,
AT2G38920, AT2G39240, AT2G39420, AT2G39490, AT2G39500, AT2G39540, AT2G39920, AT2G40240, AT2G40400, AT2G40440, AT2G40935, AT2G41231, AT2G41233, AT2G41360, AT2G41410, AT2G41451, AT2G41473, AT2G41550, AT2G41710, AT2G41790, AT2G41810, AT2G41870, AT2G42130, AT2G42150, AT2G42180,
AT2G42270, AT2G42320, AT2G42560, AT2G42750, AT2G42760, AT2G42955, AT2G43180, AT2G43300, AT2G43450, AT2G43470, AT2G43610, AT2G43860, AT2G43870, AT2G43871, AT2G43880, AT2G43890, AT2G44290, AT2G44300, AT2G44304, AT2G44370, AT2G44400, AT2G44510, AT2G44798, AT2G44820, AT2G45161,
AT2G45610, AT2G45910, AT2G46100, AT2G46150, AT2G46230, AT2G46493, AT2G46915, AT2G47200, AT2G47210, AT2G47280, AT2G47630, AT2G47830, AT2G47844, AT2G47850, AT2G47890, AT3G01085, AT3G01202, AT3G01450, AT3G01580, AT3G01705, AT3G01740, AT3G01820, AT3G01830, AT3G02060, AT3G02200,
AT3G02370, AT3G02700, AT3G02890, AT3G02910, AT3G03010, AT3G03020, AT3G03290, AT3G03341, AT3G03350, AT3G03670, AT3G03960, AT3G04010, AT3G04020, AT3G04040, AT3G04170, AT3G04350, AT3G04500, AT3G04760, AT3G04980, AT3G05250, AT3G05270, AT3G05510, AT3G05685, AT3G05700, AT3G05725,
AT3G06125, AT3G06220, AT3G06280, AT3G06520, AT3G06620, AT3G06690, AT3G06710, AT3G07010, AT3G07200, AT3G07340, AT3G07350, AT3G07450, AT3G07460, AT3G08840, AT3G08960, AT3G09162, AT3G09280, AT3G09310, AT3G09340, AT3G09450, AT3G09505, AT3G09580, AT3G09585, AT3G09870, AT3G09960,
AT3G09970, AT3G10015, AT3G10060, AT3G10180, AT3G10190, AT3G10610, AT3G10986, AT3G11385, AT3G11415, AT3G11450, AT3G11460, AT3G11510, AT3G11740, AT3G11770, AT3G11830, AT3G12180, AT3G12410, AT3G12420, AT3G12440, AT3G12470, AT3G12590, AT3G12830, AT3G12835, AT3G12840, AT3G12850,
AT3G12860, AT3G12950, AT3G12965, AT3G13223, AT3G13224, AT3G13335, AT3G13432, AT3G13433, AT3G13590, AT3G13594, AT3G13650, AT3G13672, AT3G13930, AT3G14280, AT3G14395, AT3G14780, AT3G14840, AT3G15040, AT3G15055, AT3G15160, AT3G15251, AT3G15534, AT3G15604, AT3G15860, AT3G15870,
AT3G15890, AT3G15960, AT3G15970, AT3G16432, AT3G16560, AT3G17152, AT3G17225, AT3G17261, AT3G17520, AT3G17530, AT3G17720, AT3G18020, AT3G18180, AT3G18190, AT3G18210, AT3G18215, AT3G18360, AT3G18362, AT3G18530, AT3G18800, AT3G18950, AT3G19030, AT3G19274, AT3G19550, AT3G19680,
AT3G19895, AT3G20180, AT3G20220, AT3G20300, AT3G20362, AT3G20365, AT3G20460, AT3G20555, AT3G20557, AT3G20610, AT3G21380, AT3G21460, AT3G21470, AT3G21600, AT3G21610, AT3G21650, AT3G21940, AT3G22072, AT3G22150, AT3G22235, AT3G22250, AT3G22436, AT3G22520, AT3G22550, AT3G22560,
AT3G22750, AT3G22968, AT3G22970, AT3G23420, AT3G23460, AT3G23633, AT3G24030, AT3G24180, AT3G24517, AT3G24610, AT3G24690, AT3G24700, AT3G25011, AT3G25013, AT3G25210, AT3G25660, AT3G25870, AT3G26010, AT3G26480, AT3G27050, AT3G27270, AT3G27680, AT3G27900, AT3G28200, AT3G28500,
AT3G28710, AT3G28715, AT3G28770, AT3G29036, AT3G29050, AT3G29560, AT3G29635, AT3G29760, AT3G30849, AT3G32904, AT3G42570, AT3G43829, AT3G43910, AT3G44170, AT3G44190, AT3G44370, AT3G44784, AT3G44790, AT3G45260, AT3G45490, AT3G45620, AT3G45638, AT3G45690, AT3G46070, AT3G46270,
AT3G46300, AT3G46310, AT3G46340, AT3G46540, AT3G46630, AT3G47010, AT3G47020, AT3G47180, AT3G47341, AT3G47400, AT3G47630, AT3G47830, AT3G47965, AT3G47980, AT3G48080, AT3G48298, AT3G48380, AT3G48510, AT3G48790, AT3G48860, AT3G48980, AT3G49160, AT3G49190, AT3G49210, AT3G49310,
AT3G49550, AT3G49601, AT3G49630, AT3G49950, AT3G50160, AT3G50280, AT3G50430, AT3G50690, AT3G50730, AT3G50790, AT3G50800, AT3G50895, AT3G51150, AT3G51238, AT3G51340, AT3G51360, AT3G51410, AT3G51980, AT3G51990, AT3G52040, AT3G52440, AT3G52550, AT3G52740, AT3G53040, AT3G53250,
AT3G53470, AT3G53810, AT3G53950, AT3G53990, AT3G54085, AT3G54130, AT3G54802, AT3G54804, AT3G55140, AT3G55570, AT3G55780, AT3G56020, AT3G56220, AT3G56320, AT3G56330, AT3G56408, AT3G56580, AT3G56880, AT3G57460, AT3G57540, AT3G57620, AT3G57700, AT3G57770, AT3G57780, AT3G57850,
AT3G57980, AT3G58130, AT3G58165, AT3G58440, AT3G58450, AT3G58630, AT3G58670, AT3G59240, AT3G59250, AT3G59260, AT3G59630, AT3G59780, AT3G59850, AT3G59890, AT3G60110, AT3G60238, AT3G60300, AT3G60320, AT3G60420, AT3G60690, AT3G60960, AT3G61010, AT3G61410, AT3G61545, AT3G61571,
AT3G61610, AT3G61678, AT3G61690, AT3G61700, AT3G61825, AT3G62160, AT3G62280, AT3G62285, AT3G62735, AT3G62820, AT3G62840, AT3G62890, AT3G62930, AT3G63240, AT3G63290, AT3G63380, AT4G00030, AT4G00070, AT4G00520, AT4G00752, AT4G00810, AT4G01090, AT4G01280, AT4G01335, AT4G01865,
AT4G01870, AT4G01897, AT4G02740, AT4G02820, AT4G02940, AT4G03405, AT4G03410, AT4G03580, AT4G03728, AT4G04690, AT4G04940, AT4G04960, AT4G04985, AT4G05095, AT4G05150, AT4G05350, AT4G05360, AT4G05490, AT4G05630, AT4G05632, AT4G06599, AT4G08580, AT4G09130, AT4G09430, AT4G09440,
AT4G10000, AT4G10130, AT4G10140, AT4G10650, AT4G10750, AT4G10820, AT4G10930, AT4G11310, AT4G11870, AT4G11876, AT4G12280, AT4G12290, AT4G12580, AT4G12710, AT4G12830, AT4G13110, AT4G13572, AT4G13720, AT4G13730, AT4G14200, AT4G14230, AT4G14250, AT4G14251, AT4G14805, AT4G14819,
AT4G14820, AT4G15061, AT4G15070, AT4G15075, AT4G15160, AT4G15270, AT4G15470, AT4G15660, AT4G15670, AT4G15680, AT4G15700, AT4G15740, AT4G15955, AT4G15970, AT4G16105, AT4G16230, AT4G16270, AT4G16410, AT4G16560, AT4G16580, AT4G16670, AT4G16748, AT4G16900, AT4G16915, AT4G16930,
AT4G17020, AT4G17080, AT4G17200, AT4G17280, AT4G17360, AT4G17370, AT4G17410, AT4G17580, AT4G17585, AT4G17760, AT4G17765, AT4G17940, AT4G18250, AT4G18450, AT4G18650, AT4G18692, AT4G18840, AT4G19006, AT4G19130, AT4G19220, AT4G19390, AT4G19430, AT4G19770, AT4G19860, AT4G19970,
AT4G20190, AT4G20770, AT4G20880, AT4G20920, AT4G21140, AT4G21300, AT4G21903, AT4G21910, AT4G21970, AT4G22160, AT4G22240, AT4G22350, AT4G22485, AT4G22505, AT4G22620, AT4G22630, AT4G22635, AT4G22650, AT4G22753, AT4G22830, AT4G23432, AT4G23620, AT4G24840, AT4G25160, AT4G25250,
AT4G25290, AT4G25300, AT4G25400, AT4G25740, AT4G25800, AT4G25870, AT4G25920, AT4G26095, AT4G26410, AT4G26470, AT4G26670, AT4G26675, AT4G26680, AT4G26910, AT4G26950, AT4G26960, AT4G27510, AT4G27560, AT4G27700, AT4G27720, AT4G27875, AT4G27880, AT4G27900, AT4G27980, AT4G28140,
AT4G28150, AT4G28160, AT4G28300, AT4G28564, AT4G28570, AT4G28790, AT4G28800, AT4G28915, AT4G29050, AT4G29240, AT4G29260, AT4G29310, AT4G29390, AT4G29400, AT4G29580, AT4G30010, AT4G30540, AT4G30570, AT4G30650, AT4G30660, AT4G30800, AT4G30820, AT4G31310, AT4G31350, AT4G31360,
AT4G31740, AT4G31860, AT4G31875, AT4G31980, AT4G32272, AT4G32295, AT4G32360, AT4G32430, AT4G32475, AT4G32630, AT4G32765, AT4G32800, AT4G32970, AT4G32990, AT4G33060, AT4G33145, AT4G33400, AT4G33560, AT4G33565, AT4G33810, AT4G33820, AT4G33945, AT4G34550, AT4G34760, AT4G34790,
AT4G34950, AT4G35030, AT4G35263, AT4G35270, AT4G35670, AT4G35730, AT4G35810, AT4G35940, AT4G35987, AT4G36090, AT4G36270, AT4G36610, AT4G36770, AT4G36790, AT4G37180, AT4G37530, AT4G37550, AT4G37820, AT4G37860, AT4G37920, AT4G38060, AT4G38100, AT4G38225, AT4G38280, AT4G38340,
AT4G38780, AT4G38790, AT4G38860, AT4G39040, AT4G39235, AT4G39290, AT4G39300, AT4G39360, AT4G39404, AT4G39610, AT4G39615, AT4G39750, AT4G39760, AT4G39795, AT4G39870, AT4G40011, AT4G40040, AT4G40042, AT4G40050, AT5G01030, AT5G01050, AT5G01365, AT5G01542, AT5G01590, AT5G01610,
AT5G01700, AT5G01720, AT5G01732, AT5G01870, AT5G02000, AT5G02050, AT5G02060, AT5G02615, AT5G02640, AT5G02850, AT5G02940, AT5G02950, AT5G03285, AT5G03310, AT5G03350, AT5G03360, AT5G03668, AT5G04160, AT5G04210, AT5G04270, AT5G04440, AT5G04500, AT5G04690, AT5G04840, AT5G05050,
AT5G05370, AT5G05400, AT5G05720, AT5G05800, AT5G05830, AT5G05900, AT5G06165, AT5G06280, AT5G06480, AT5G06560, AT5G06670, AT5G07040, AT5G07090, AT5G07380, AT5G07400, AT5G07650, AT5G07940, AT5G07970, AT5G08180, AT5G08270, AT5G08300, AT5G08305, AT5G08565, AT5G08760, AT5G09270,
AT5G09300, AT5G09430, AT5G09560, AT5G09655, AT5G09710, AT5G09711, AT5G09720, AT5G09780, AT5G09940, AT5G10020, AT5G10120, AT5G10580, AT5G10690, AT5G10700, AT5G10710, AT5G10830, AT5G10980, AT5G11230, AT5G11330, AT5G11340, AT5G11810, AT5G11900, AT5G11930, AT5G12010, AT5G12850,
AT5G13360, AT5G13410, AT5G13917, AT5G13970, AT5G13980, AT5G14140, AT5G14280, AT5G14360, AT5G14550, AT5G14880, AT5G14920, AT5G15040, AT5G15050, AT5G15220, AT5G15510, AT5G15740, AT5G16210, AT5G16230, AT5G16360, AT5G16460, AT5G16470, AT5G16650, AT5G16810, AT5G16870, AT5G16880,
AT5G17190, AT5G17560, AT5G17980, AT5G18360, AT5G18430, AT5G18475, AT5G18550, AT5G18600, AT5G18661, AT5G18730, AT5G18740, AT5G18850, AT5G18950, AT5G19050, AT5G19060, AT5G19340, AT5G19590, AT5G19640, AT5G19750, AT5G19760, AT5G19860, AT5G19930, AT5G19940, AT5G19970, AT5G20190,
AT5G20700, AT5G20740, AT5G20950, AT5G21960, AT5G22280, AT5G22320, AT5G22490, AT5G22580, AT5G22620, AT5G22670, AT5G22680, AT5G22690, AT5G22840, AT5G23035, AT5G23330, AT5G23480, AT5G23610, AT5G23700, AT5G23970, AT5G23989, AT5G24130, AT5G24190, AT5G24210, AT5G24390, AT5G24593,
AT5G25550, AT5G25820, AT5G26090, AT5G26150, AT5G26220, AT5G26260, AT5G26600, AT5G26630, AT5G26670, AT5G26810, AT5G26990, AT5G27170, AT5G27220, AT5G27730, AT5G27860, AT5G27920, AT5G28090, AT5G29560, AT5G33439, AT5G35688, AT5G36160, AT5G36960, AT5G37485, AT5G37490, AT5G37840,
AT5G37870, AT5G37970, AT5G38010, AT5G38212, AT5G38290, AT5G38310, AT5G38820, AT5G38840, AT5G38910, AT5G39240, AT5G39470, AT5G39560, AT5G39570, AT5G39870, AT5G39880, AT5G39980, AT5G40250, AT5G40490, AT5G40540, AT5G40810, AT5G41280, AT5G42120, AT5G42203, AT5G42280, AT5G42591,
AT5G42700, AT5G43660, AT5G43770, AT5G43870, AT5G44578, AT5G44585, AT5G44600, AT5G45060, AT5G45180, AT5G45469, AT5G45920, AT5G45950, AT5G45960, AT5G46070, AT5G46500, AT5G46600, AT5G46720, AT5G47070, AT5G47180, AT5G47590, AT5G47920, AT5G48320, AT5G48430, AT5G48650, AT5G48770,
AT5G48780, AT5G48860, AT5G49050, AT5G49130, AT5G49334, AT5G49470, AT5G49555, AT5G49760, AT5G49900, AT5G49920, AT5G51110, AT5G51130, AT5G51410, AT5G51590, AT5G51780, AT5G51890, AT5G51950, AT5G51960, AT5G51980, AT5G52050, AT5G52070, AT5G52280, AT5G52380, AT5G52990, AT5G53070,
AT5G53260, AT5G53490, AT5G53750, AT5G53820, AT5G54040, AT5G54062, AT5G54067, AT5G54300, AT5G54700, AT5G54750, AT5G55131, AT5G55135, AT5G55180, AT5G55460, AT5G55505, AT5G55508, AT5G55690, AT5G55770, AT5G55855, AT5G56240, AT5G56370, AT5G56420, AT5G56440, AT5G56480, AT5G56880,
AT5G56990, AT5G57170, AT5G57340, AT5G57410, AT5G57535, AT5G58110, AT5G58790, AT5G59000, AT5G59050, AT5G59250, AT5G59330, AT5G59385, AT5G59390, AT5G59600, AT5G59970, AT5G60010, AT5G60080, AT5G60400, AT5G60460, AT5G60553, AT5G60980, AT5G61090, AT5G61170, AT5G61190, AT5G61390,
AT5G61400, AT5G61470, AT5G61560, AT5G61610, AT5G61670, AT5G61890, AT5G62200, AT5G62280, AT5G62570, AT5G62865, AT5G62900, AT5G63080, AT5G63085, AT5G63180, AT5G63220, AT5G63370, AT5G63380, AT5G63740, AT5G64460, AT5G64735, AT5G65005, AT5G65250, AT5G65340, AT5G65380, AT5G65660,
AT5G65880, AT5G66005, AT5G66010, AT5G66053, AT5G66650, AT5G66820, AT5G66960, AT5G67050, AT5G67350, AT5G67488, AT5G67630, AT7SL-1, AtATG18a, ATB' BETA, ATCES1, ATCHR12, ATCHX7, ATCOAE, ATCSLB05, ATE1, ATERDJ3A, ATFP8, ATH9, ATLP-1, ATM,
ATMRK1, ATOEP16-4, ATS1, ATSAC1B, ATSDI1, AtSPO22, ATTRX4, ATVPS33, AUF1, AXR4, B70, BAG2, BAG7, BBM, BBX13, BBX31, BGAL17, BGAL8, BGLU11, BGLU14, BGLU19, BGLU24, BGLU33, BGLU7, BHLH101,
bHLH121, BIGYIN, BIK1, BIM3, BIP1, BLH2, BPS1, BRCC36A, BRG2, BRU6, BSK10, BSK3, BSL2, BT4, BT5, BTR1L, BZIP24, bZIP44, CAD6, CAM1, CAMBP25, CaS, CAT1, CAT4, CAT7,
CAX1, CAX3, CAX4, CBL, CCB3, CCH, CCR2, CCT, CCX4, CDKD1;1, CDL1, CDS5, CDT1, CER7, CERK1, CFM2, CHR18, CHX15, CID4, CIPK9, CKX3, CLE2, CLE26, CLE27, CLE40,
CLE6, CLE9, CLP2, CLV3, CML38, CNGC15, CNX5, COPT1, COPT2, COPT3, COR413IM1, CPK18, CPK7, CPL1, CPN10, CPSRP54, CPT, cPT5, cPT9, CRF3, CRF6, CRK29, CRK32, CRK33, CRR21,
CRR4, CRSH, CSY1, CTF18, CYCB3;1, CYCD1;1, CYCD3;2, CYCD5;1, CYP38, CYP705A4, CYP706A2, CYP706A6, CYP707A2, CYP709B3, CYP711A1, CYP714A1, CYP716A1, CYP71A28, CYP71B21, CYP71B29, CYP76C2, CYP78A5, CYP82G1, CYP94C1, CYP94D1,
CYP96A15, CYSB, DABB1, DAD1, DAR3, DAR5, DAU1, DCL1, DELTA-TIP, DET2, DFL2, DiT2.2, DLAH, DMP2, DND1, DOF6, DPA, DPA4, DR4, DREB19, DREB26, DRM3, DRT112, DSPTP1, DWF4,
E1 ALPHA, E2F3, EBF1, EBS1, EBS5, ECA4, EDL2, EEL, EER4, EID1, EIF2 ALPHA, EIF4A1, ELF7, ELI3-2, emb1027, emb1381, emb1441, EMB1674, EMB2423, EMB2453, emb2726, EMB2743, EMB2766, EMB3103, EMB3143,
EML4, ENOC, ENODL22, ENP, EPR1, ERD1, ERD15, ERD9, ERF2, ERF4, ERF6, ERF71, ERL1, ETC1, ETP1, EXL4, EXL6, EXL7, EXO70E2, EXO70H3, EXPA12, EXPA16, EXPA20, EXPA6, EXPA7,
EYA, FAC19, FAR5, FAR8, FBH3, FBH4, FBP, FBS3, FDH, FEI2, FER1, FH3, FHIT, FIP2, FKBP15-1, FLA12, FLR1, FPS2, FRI, FRO5, FRS10, FSD1, FTRA1, ftsh7, FUC1,
FUS6, G6PD6, GA2OX7, GAD, GAE5, GAF1, GAMMA-ADAPTIN 1, GATA2, GATA29, GATL3, GATL6, GC5, GCP2, GDAP1, GDH1, GDPD2, GDU1, GEA6, GER2, GG1, GH3.3, GH9A1, GH9A3, GH9B13, GH9B7,
GILP, GIP1, GK-1, GLB1, GLC, GLIP3, GLK2, GLR3.5, GLTP1, GLTP2, GLU2, GLX2-4, GLX2-5, GolS1, GOS12, GPAT2, GPCR, GPP1, GPT1, GPX1, GPX7, GPX8, GR, GR-RBP2, GRF11,
GRF3, GRF8, GRF9, GRP16, GSO1, GSR2, GSTF2, GSTF6, GSTF9, GSTT2, GSTU20, GSTU26, GSTU3, GTG2, GulLO1, GulLO3, GulLO4, GulLO6, H2AXA, HA11, HA4, HA7, HAM1, HAP13, HAT2,
HAT3, HAT3.1, HAT9, HB-3, HB-7, HB-8, HB2, HB40, HCC1, HCD1, HCT, HDS, HEMA2, HEMC, HHP2, HHP4, HIR1, HIT1, HLECRK, HMG1, Hop2, HOS15, HPL1, HPY2, HSF1,
HSF3, HSFA1E, HSFA7A, HSK, HSP1, HTA8, HVA22K, HVT1, HYD1, IAA15, IDH-V, IDH-VI, IDH1, ILR1, IMPA-2, IMPA-7, INDH, IPK2a, IPP2, IPT3, IPT7, IPT8, iqd32, iqd33, IRX12,
ISA1, IYO, J2, JMJ18, JR1, KASI, KCS19, KCS2, KCS6, KEA2, KEA6, KMS1, KNAT1, KNAT4, LACS1, LACS8, LAP1, LAP2, LARP6c, LBD15, LBD18, LBD2, LBD33, LCD1, LCR12,
LCR22, LCR4, LCR67, LCR7, LCV1, LEA, LEA14, LECRKA4.1, LEW3, LFY, LHCB6, LHY, LNG1, LOG4, LON4, LOX6, LPP2, LPP4, LSH8, LTPG2, LUL2, LUL3, MAC3A, MAC5C, MAF4,
MAKR1, MAP65-8, MAP70-4, MAPKKK13, MAPKKK19, MAPKKK5, MBD1, MBP2, MC4, MC6, MCA2, MCC1, MCT2, MDH, MEB1, MEE29, MEE3, MEE39, MEF19, MEF20, MES1, MES18, MES19, MES6, MGT5,
MIM, MIR156d, MIR157d, MIR159a, MIR162a, MIR162b, MIR167b, MIR169c, MIR169h, MIR169n, MIR172c, MIR391, MIR397b, MIR398b, MIR398c, MIR408, MIR447a, MIR827, MIR857, MIR858a, MIR867, MIRO2, MKK10, MKK8, MLO12,
MLP168, mMDH1, MNP, MOT1, MPK12, MPK17, MPK18, MPK3, MPPalpha, MRH2, mSFC1, MSL5, MSRB7, MT2A, MTM2, MTO1, MYB111, MYB120, MYB121, MYB15, MYB2, MYB28, MYB3, MYB53, MYB80,
MYB85, MYB97, MYBC1, MYBL2, MYC2, MYC3, NAC015, NAC023, NAC032, NAC060, NAC061, NAC090, NAC103, NADK3, NADP-ME1, NADP-ME2, NAGS1, NAMT1, NAP1;4, NCED3, NDT1, NDT2, NEDD1, NF-YA2, NF-YB12,
NF-YB13, NF-YB4, NF-YC11, NHX1, NHX6, NHX8, NIC2, NINJA, NLM1, NOP10, NP1, NP2, NRAMP3, NRAMP6, NRPB1, NRPB10, NRPB7, NRPB8B, NRPB9B, NRT2.3, NRT2.6, NS1, NTMC2T2.1, NUDT16, NUDT22,
NUFIP, NUP1, OCT1, OLEO1, OLEO4, OPT6, ORC6, OSB4, OSH1, OTP81, OXS2, P1R1, P1R3, P4H13, PA200, PAA2, PAB6, PAE2, PAF2, PAL1, PAP10, PAP23, PAR1, PAS2, PBRP,
PBS2, PCB2, PCK2, PDE135, PDE312, PDE345, PDF1.2b, PEPKR1, PERK3, PEX11C, PEX19-2, PFD5, PFL, PGGT-I, PGM2, PGSIP7, PHE1, Phox4, PHS1, PHT1;3, PHYB, PI4K GAMMA 4, PID, PIP1;5, PIP1A,
PIP3, PIR121, PIRL1, PIRL5, PIRL6, PKS4, PLDALPHA1, PLDP2, PLIM2b, PLP3b, PLS, PLT2, PMDH1, PMH1, PMSR4, POL, POR C, PP2-A2, PP2-A3, PPa6, PPC2, PR4, PR5K, PRA1.B2, PRA1.E,
PRHA, PRK4, PRP40C, PRS, PSAH2, PSAO, PSP, PTAC12, PTF1, PUB23, PUM11, PUM12, PUM22, PUP17, PUP2, PUP5, PUT1, PUT2, PUT4, PWP2, PYL3, PYL7, RAB18, RABA1g, RABG3E,
RABH1a, RAC3, RALFL19, RALFL2, RALFL28, RALFL6, RAP2.1, RAPTOR1, RAPTOR2, RARE1, RAV2, RBL10, RBP47C, RBP47C', RCK, RD20, RD26, RFO1, RGTA2, RH1, RH39, RHL41, RKD3, RL3, RLF,
RLM1, RLP32, RLP41, RLP48, RLP57, ROPGEF1, ROPGEF14, ROPGEF9, ROS4, ROXY1, RP1, RPA70D, RPK1, RPL10B, RPL3P, RPL9, RPN10, RPP4, RPS10, RPS5, RPT2b, RPT4A, RR16, RRP4, RRS1,
RS31, RS40, RSY3, RTFL13, RUG2, RUS6, SAC9, SAD1, SAG29, SAUR36, SCAB1, SCAR4, SCE1, SCL33, SCRL15, SDD1, SDG11, SDG16, SDG29, SDR2, SEC5A, SEC61 BETA, SECE1, SEN2, SEP1,
SEP3, SESA3, SHA, SHN1, SHV3, SIC, SIEL, SIG4, SK 11, SKdZeta, SKIP6, SKL2, sks16, SKS2, sks5, SKS6, SLAH1, SLAH2, SLAH3, SLK2, SLOMO, SMC6A, SMP1, SMT3, SMZ,
SOM, SOS2, SOS4, SOT18, SP1L4, SP1L5, SPC98, SPDS2, SPL11, SPL9, SPPA, SPPL1, SPPL4, SPPL5, SQS1, SR1, SRS2, SS2, SS3, SSL4, ST4B, STL2P, STN7, STOMAGEN, STP6,
STS, STY2, SUC9, SUMO5, SUS6, SUT4, SUVH1, SVR1, SWEET10, SWEET12, SWEET14, SWEET17, SYN1, SYP121, SYP72, SYTB, TADA, TAF15b, TAF4B, TAF7, TBL27, TBL33, TCP5, TCP9, TDX,
TED4, TED6, TEL1, TEM1, TES, TET9, TGG3, TGH, TH9, THA1, THIC, THO7, TIM23-3, TIM8, TIP, TK1b, TLL1, TLP7, TMAC2, TO2, TOM20-2, TOP1BETA, TPD1, TPK4, TPR14,
TPR2, TPR9, TPS04, TPS11, TRM13, TRX z, TSC10B, TT10, TT2, TT7, TT8, TTL3, TUB8, TWD1, TY1, ty2, UBC16, UBC18, UBC19, UBP14, UBP1A, UBP27, UBP5, UCP3, UGT71C2,
UGT71C4, UGT73B3, UGT74F2, UGT76C2, UGT78D1, UGT78D3, UGT84A1, UGT85A3, UMAMIT19, UMAMIT32, UMAMIT4, UMAMIT40, UMAMIT47, UNE11, UNE12, UNE7, UPF3, UPL6, URO, UVI4, UVR3, VAB1, VIM1, VIN3, VND1,
VPS20.1, VPS37-1, VSP1, WAG1, WAKL2, WIH1, WIH2, WIP1, WNK10, WNK2, WRKY12, WRKY22, WRKY24, WRKY31, WRKY4, WRKY42, WRKY67, WRKY71, WRKY72, WRNEXO, XCT, XI-I, XT1, XTH14, XTH25,
XTH31, Y14, YAK1, YKT61, YLS2, YSL2, YSL4, YUC10, YUC11, YUC9, ZAC, ZFHD1, ZFP11, ZIF1, ZIP10, ZIP2, ZIP5, ZIP7, ZPR1, ZW2

Family: bHLH
Product: calcium-binding transcription factor NIG1
GEO sample: GSM1925760
